Breast_Scibetta05_53genes_ad5_down
Homo sapiens, GeneSigDB

Table 2. Genes down-regulated following infection of the human mammary epithelial cell line HB2   with an E1/E3-defective adenovirus type 5 vector. Data excluded due to low intensity.  Differential gene expression ratios (fold changes) between Ad5-GFP-infected and uninfected cells. Genes induced by Ad5-GFP are designated in positive values  and genes repressed by Ad5-GFP are designated in nega

Tissue: Breast
Study organism: Human
Platform: affy_U133A
Source paper: PMID 16024939, Table21

Genes (44):
AC012379.1, AL356356.1, AL928654.7, ALDH6A1, ALPG, ALPP, BNIP3L, CLIC3, CTDSPL, DAAM1, DNAJB6, DYNLT3, EMP1, ENPP1, FGFR2, FN1, GCC2, HRK, IGFBP3, KRT13, KRT4, LANCL1, MACROH2A1, MAFB, MARCKS,
MARF1, MBNL2, NAT1, NFS1, PEG10, PLCE1, PNMT, PSG6, RTN2, SFRP1, SLC16A5, SPARC, TAGLN, THBS1, UBL3, VAMP3, VGLL1, WIPI1, WNT5A
